# foregut epithelium

Organism: Mus musculus
Source: Alliance of Genome Resources curated wild-type expression
Aspect: anatomical structure
Further genes annotated only to more specific terms: 609

Genes expressed here (45):
- Efnb1 (ephrin B1): (TS17, immunohistochemistry) PMID:21539827
- Irx3 (Iroquois related homeobox 3): (TS19, RNA in situ) PMID:11520674
- Shh (sonic hedgehog signaling molecule): (TS15, RNA in situ) PMID:26284287; (TS15, RNA in situ) PMID:16687132
- Foxe1 (forkhead box E1): (TS14, RNA in situ) PMID:9214635; (TS14, immunohistochemistry) PMID:15581879
- Itgb3 (integrin beta 3): (TS20, RNA in situ) PMID:8821033
- Bmp3 (bone morphogenetic protein 3): (TS17, RNA in situ) PMID:17066377
- Vangl2 (VANGL planar cell polarity 2): (TS14, immunohistochemistry) PMID:16962386
- Bmpr1b (bone morphogenetic protein receptor, type 1B): (TS20, RNA in situ) PMID:7750489
- Fn1 (fibronectin 1): (TS15, immunohistochemistry) PMID:8937746
- Pkdcc (protein kinase domain containing, cytoplasmic): (TS15, knock-in reporter) PMID:19465597
- Itga5 (integrin alpha 5 (fibronectin receptor alpha)): (TS20, RNA in situ) PMID:8821033
- Nkx2-1 (NK2 homeobox 1): (TS14, immunohistochemistry) PMID:37191061
- Sox9 (SRY (sex determining region Y)-box 9): (TS15, RNA in situ) PMID:23951403
- Itga6 (integrin alpha 6): (TS17, immunohistochemistry) PMID:7583004
- Hoxb1 (homeobox B1): (TS14, RNA in situ) PMID:9334279
- Foxa2 (forkhead box A2): (TS14, RNA in situ) PMID:10559496; (TS15, RNA in situ) PMID:9486531
- Crebbp (CREB binding protein): (TS20, immunohistochemistry) PMID:10610021
- Itgb1 (integrin beta 1 (fibronectin receptor beta)): (TS20, RNA in situ) PMID:8821033
- Rhou (ras homolog family member U): (TS15, RNA in situ) PMID:21903671
- Efnb3 (ephrin B3): (TS17, immunohistochemistry) PMID:21539827
- Casp3 (caspase 3): (TS16, immunohistochemistry) PMID:16687132; (TS15, immunohistochemistry) PMID:25482987
- Pbx1 (pre B cell leukemia homeobox 1): (TS15, immunohistochemistry) PMID:11118899
- Nkx2-5 (NK2 homeobox 5): (TS15, immunohistochemistry) PMID:22826212
- Pdx1 (pancreatic and duodenal homeobox 1): (TS15, RNA in situ) PMID:23951403; (TS18, immunohistochemistry) PMID:14706696; 1 more
- Aldh1a1 (aldehyde dehydrogenase family 1, subfamily A1): (TS15, RNA in situ) PMID:16615129
- Isl1 (ISL1 transcription factor, LIM/homeodomain): (TS15, knock-in reporter) PMID:23906961; (TS17, knock-in reporter) PMID:23906961; 2 more
- Zeb1 (zinc finger E-box binding homeobox 1): (TS15, knock-in reporter) PMID:16598713
- Itgb5 (integrin beta 5): (TS20, RNA in situ) PMID:8821033
- Hhex (hematopoietically expressed homeobox): (TS14, RNA in situ) PMID:16564040
- Efnb2 (ephrin B2): (TS17, knock-in reporter) PMID:21539827; (TS17, immunohistochemistry) PMID:21539827
- Pax8 (paired box 8): (TS14, immunohistochemistry) PMID:37191061
- Bmp4 (bone morphogenetic protein 4): (TS17, RNA in situ) PMID:17066377
- Nkx6-2 (NK6 homeobox 2): (TS15, knock-in reporter) PMID:16297379
- Nepn (nephrocan): (TS17, RNA in situ) PMID:24390927; (TS15, RNA in situ) PMID:24390927
- Irx5 (Iroquois homeobox 5): (TS19, RNA in situ) PMID:11520674
- Ep300 (E1A binding protein p300): (TS20, immunohistochemistry) PMID:10610021
- Fgfr2 (fibroblast growth factor receptor 2): (TS15, RNA in situ) PMID:15328022
- Nr5a2 (nuclear receptor subfamily 5, group A, member 2): (TS16, RNA in situ) PMID:10559496; (TS14, RNA in situ) PMID:10559496
- Smad1 (SMAD family member 1): (TS15, immunohistochemistry) PMID:26284287
- Cdh1 (cadherin 1): (TS15, immunohistochemistry) PMID:37191061; (TS15, immunohistochemistry) PMID:21924257; 3 more
- Sox17 (SRY (sex determining region Y)-box 17): (TS15, RNA in situ) PMID:23951403; (TS14, RNA in situ) PMID:23951403
- Bex1 (brain expressed X-linked 1): (TS15, RNA in situ) PMID:24390927; (TS17, RNA in situ) PMID:24390927; 2 more
- Lbh (limb-bud and heart): (TS14, RNA in situ) PMID:11336496
- Ano1 (anoctamin 1, calcium activated chloride channel): (TS17, RNA in situ) PMID:18585372
- Osr1 (odd-skipped related transcription factor 1): (TS15, knock-in reporter) PMID:16223478

Identifier: EMAPA:32922
Parent terms: is a gut epithelium; part of foregut
Child terms with annotated genes: pharyngeal region epithelium (4); esophageal region epithelium (2); pharynx epithelium (99); esophagus epithelium (212); stomach epithelium (249); duodenum rostral part epithelium (9); tongue epithelium (295); gastro-esophageal junction epithelium (1)
